Organism: Homo sapiens
Source: ChEA3 tissue library, pancreas
Content: genes co-expressed with the factor in samples of this tissue

Co-expressed genes (300):
AC017028.1, AC007618.3, RP11-737O24.3, TOMM22P6, RP11-1109M24.13, TRPM5, SEPTIN2P1, MTND4P24, RP11-455J15.1, RP11-20I20.1, AC254995.1, RPL31P15, PGC, RPSAP16, EEF1A1P40, AC090286.2, ANKRD26P2, POLR3GP1, CEACAM20, DPPA3, CHMP4BP1, MTCO1P40, MTCO3P22, COX6CP18, RP11-635N19.2,
MIA3, ARL14, ATP6V1G1P4, AC093162.3, CCDC78, RP11-395L14.17, MUC6, DEFA5, FAM177B, TMPRSS11A, PDCL3P5, RP13-33H18.1, RPL7P14, TNNT2, CHTF18, SMARCE1P6, AC023283.1, CTB-134H23.2, SRPK3, RPL7L1P3, RP11-809N8.5, RPL23AP35, CACNA1E, RP11-779O18.4, MYH7B,
ARMH1, LRRFIP1P1, RP11-263C16.2, WI2-2373I1.1, DNAJC19P8, FSCN2, RP11-66C24.1, EGR3, NPIPB11, PIGHP1, FXYD4, AC254560.1, MTND1P23, UBE2FP2, GAK, HMGB1P21, ARID4B, EIF4HP2, SCX, PNPLA5, MTCO1P45, RPS4XP5, RP13-266I11.1, ZFPM1, ARC,
TPR, USP36, AKR7L, WFDC11, MSLNL, AP2A2, MTCO1P14, FAM193A, TBC1D3K, PLEKHA5, ADAP1, AC009977.1, AC026348.1, SPDYE4, DCST2, RAD17P1, KLK7, CTC-563A5.4, TMF1, MIPEPP1, MTCO1P42, RP11-310H4.6, TCF3P1, IL19, TCEA1P4,
ZFC3H1, PHIP, RNASET2, C9orf50, PTMAP1, ONECUT3, AC009237.10, RP11-526A4.1, RING1, RP11-434C1.4, FGF20, DNAJC1, NANOGP7, NR4A1, CARNS1, CEP152, DMD, FTLP14, MTCO3P27, AC005077.8, TOPORS, CDCA4P4, PRRC2C, MTCO1P24, BMS1P4,
PLCB1, GOLGA4, RBBP8NL, OR2AO1P, CENPC, FOXC1, IGHEP2, OR4A14P, FBXW4P1, RP11-496D1.2, CAPN9, GOLGA6L10, SPA17P1, GCC2, ASCC2, NOTUM, MTCO1P39, CTC-461H2.3, CEP290, CEP350, SKINT1L, CTD-2026D20.3, SMC5, RPS26P45, CTA-963H5.5,
ASPSCR1, RP4-635A23.4, POLR3DP1, IRS2, CKMT1B, PA2G4P4, FGD5, RP11-255B23.1, CDK11A, ODR4, MPHOSPH8, AP000347.4, RP11-616K22.1, RP11-231C14.4, CYCSP28, INSL6, CCDC144CP, TRIM43, NR4A3, CWC25, NOSTRIN, SNRPCP19, RP11-84A14.6, MTND5P18, HMGB1P41,
ERICH1, RP11-86K22.1, GOLGA8A, AC003989.3, SLTM, RP11-640B6.1, WASH3P, C9orf152, IQCF3, KAT6B, RPS12P26, CAPN12, ZNF503, ZDHHC11B, ANKRD36B, NKTR, POLR3GP2, PRSS51, RP5-1041C10.3, CASZ1, SFSWAP, MTCO3P12, ENTPD2, CFAP44, BOD1L1,
NPIPB15, GAL3ST2, CYP46A1, GOLGB1, AC073657.1, MTND4P12, PLAUR, KIF16B, RP11-438E8.2, NCOR1, ANKRD20A9P, RP11-274E6.1, MSMB, SAFB2, CYP2D7, RP11-1081K18.1, TRAF3IP2, GOLGA6L9, CH17-472G23.4, PACRGL, ANKRD26, TCERG1, TESC, ANKHD1, SIGIRR,
PRSS48, FAM161A, WASH7P, NOXA1, JUN, AL365202.1, SPDYE19P, EPS8L3, AL132640.1, HMGXB4, NBPF12, TSPAN16, AC079753.4, SLK, RP11-816B4.1, SPINK4, SERHL2, RFK, RP11-792A8.1, RP11-195B21.3, PDIA2, DIP2C-AS1, FNBP4, TMC5, ZNF692,
CELP, AC004953.1, ANKRD20A1, COG7, ARHGEF35, RP11-759F5.1, ARHGAP8, CXCL3, TMPRSS11GP, CCDC159, LA16C-13E4.3, CHRM3, GGNBP2, OPTC, SMIM31, TRIP11, NPAS4, PIBF1, CCDC186, AC131263.1, MT-ATP8, CKMT1A, TAC4, GPT2, RP11-461G12.2,
CHD2, TRAF5, REV1, MYO5C, CD55, BRD4, MTCO1P22, CIBAR2, RP11-74C1.2, TPRXL, AC093826.1, AC007136.1, PPFIA1, YTHDC1, OR1X5P, RP11-139K1.2, RP11-161H23.10, KCNH8, NAXD, RGS17P1, RP11-317F20.2, CTD-2301A4.3, FYRD1, COX5BP6, RAB7B

Transcription factor: NR4A2 (nuclear receptor subfamily 4 group A member 2)
